Regulon: MYB81 binding targets
Species: Arabidopsis thaliana
Database: Plant Cistrome DAP-seq (O'Malley et al. 2016)
Family: MYB
Product: myb domain protein 81
GEO sample: GSM1925475
Assay: DAP-seq on native, methylated leaf genomic DNA
Peaks: 3231
Target rule: peak summit from 1,000 bp upstream to 200 bp downstream of the gene start

Genes with a peak near their start (1167):
AT3G61390, PUX4, AT5G23903, AT4G04200, AT1G68960, AT3G11100, AT5G14130, AT3G10810, AT3G02650, AT5G22670, AT4G14190, AT1G58248, SCL13, RSH3, AT1G29785, AZG1, AT4G13710, ICK1, AT1G04230, AT1G29240, UMAMIT1, AT5G40270, CYP96A10, AT1G75670, AT4G15830,
AT3G53980, AT5G42965, MIR774a, RA-5, NF-YC7, ATCSA-1, AT4G13360, MOD1, ESP, AT2G40660, GUT2, EMB1241, AT1G68200, AT4G39380, ATCSLB05, AT1G04850, AT3G41762, U3D, ABCG32, RKD1, AT1G73090, BT2, AT5G51830, AT5G39493, LPLAT1,
AT3G57890, AT5G18500, RID2, AT3G06545, NRPA2, SUC9, PFA-DSP1, AT5G65300, ERF12, AT5G54660, AT1G55770, PRR5, ILL2, PAP2, AT2G47630, AT5G07710, AT2G38890, AT1G61900, AT3G45680, ROPGEF2, AT3G59740, DOF4.5, IMPA-8, SNRK2.10, ORA47,
AT5G17795, AT3G60770, AT4G34090, AT1G11200, TED7, scpl37, UMAMIT21, HDA7, AT5G61835, AT1G08790, AT4G09040, AT1G22980, AT4G03480, AT5G66650, AT4G37550, AT4G22290, AT2G44700, LUP5, EMB1006, AT5G39200, AT4G10220, EMB2753, AT1G70220, GDU2, AT3G52285,
AT2G43090, AT1G24330, PHT1;8, AT4G36515, scpl36, GXM3, AT2G31730, MEE27, IRX3, AT4G40085, AT1G21928, scpl29, AT5G42053, AT1G47497, GRF12, AT1G62333, IAA6, AT1G53633, AT3G21310, AT1G26500, AT5G11620, AT5G37210, UBQ10, ROP1, AT1G58070,
DGK4, AGL94, CAT6, TRM17, PGM, AT4G11910, NIG, ILR3, AT4G29035, AT5G11225, PPa5, AT1G23890, AT5G03500, AT4G13220, AT2G12461, AT5G24580, AT2G24834, DNMT2, AT1G21810, BSK3, AT2G43340, HMGB5, AT5G26690, AT3G48208, AT2G45620,
AT4G14600, AT4G04630, AT2G42900, TPC1, AT5G48560, RPT1A, AT4G22235, UBP24, AT5G66820, AT5G48360, PRL, AT2G33550, AT1G49280, AT3G26235, APC1, AT1G23880, AT5G66250, AT5G08391, AT3G26730, AT1G32730, WRKY41, YSL5, AT2G17020, MIPS1, EXPA2,
AT1G14190, AT3G05390, CNGC7, LAP1, AT3G27570, AT3G22421, A/N-InvD, AT4G08351, AGL41, AT5G11080, KUP10, AT4G30900, AT3G51440, NF-YC8, AT2G01330, AT5G63145, AT5G41110, AT3G13190, AT5G07322, FUT6, AT1G78030, AT3G45580, AT1G14820, AT4G32050, TIL1,
PIP1;5, AT5G64540, CWINV5, CBL1, AT4G05220, AT5G66260, LACS2, AT4G31985, CRR41, AT5G15420, AT1G77170, CYP71B8, RBL5, AT2G17845, AT5G46870, RABH1e, AT3G59470, GRF7, ATRX, AT3G11160, ATCS, AT3G01230, AT4G10360, MMD1, AT4G14272,
AT1G54530, AT2G46375, AT1G11340, AT1G62050, SSL1, AT3G01430, AT3G11320, TRM34, AT1G25400, DAF1, AT1G53935, CIP8, AT1G74929, AT2G29340, AT3G32036, ERD7, AT3G14430, AT4G12130, CSK, ABIL2, AT4G13790, AT3G13677, AT5G05310, AGL81, AT1G51310,
AT5G40790, AT2G14710, ET2, CRT1b, UBP25, AT3G25870, AT3G24070, TET12, AT2G21237, AT5G28040, AT3G24850, LpxK, AT2G34186, PROPEP6, AT2G35345, AT4G23910, AT1G63070, AT4G13130, AT4G12545, AT2G21990, AT5G47635, AT3G56750, AT4G21910, UVR3, LHY,
AT2G15695, ROPGEF13, AT3G11470, AT1G34418, AT5G02615, AT3G09200, PMP22, OHP2, AT3G16760, RR19, ILA, AHG11, AT1G11100, AT3G07760, AT5G14470, bZIP3, AT4G16610, AT1G73760, RMA1, AT5G60310, AT4G28260, AT1G28680, AT5G34780, AT4G29890, AT5G11940,
HEME1, AT4G39970, AT2G18320, AT3G14580, NDT2, KCO3, AT3G05936, XIA, ERF11, AT5G37290, AT1G67635, AT1G73050, YY1, AT2G43137, SNL6, AT1G71000, ADG1, TET7, AT5G06790, CPL5, TBL2, AT3G49640, AT2G43890, PRXCB, AT4G21895,
CAB1, MIR859, BASS2, AT5G14730, AT4G38940, AT1G68490, APD2, AT3G27340, TTN5, AT3G61389, AT3G43520, AT5G19670, AT3G11950, AT1G68526, AT1G77405, AT1G22960, AIP3, AT5G66830, VAM3, AT2G42390, AT1G53645, AT1G30800, SEP2, AT3G22430, AT5G01215,
IREG3, AT2G04070, AT1G65490, AT3G16750, AT2G21430, AT3G07030, PPCK2, CCT2, MIR846, AT5G15060, AT1G04590, AT1G55090, GulLO6, AT5G61040, AT4G09670, AT5G04060, AT3G08490, UBC25, AT1G04380, AT5G25820, AT5G05210, AT2G37750, CIPK13, AT5G20310, HTB11,
BOB1, AT1G22750, AT3G44718, PRP4, MIOX2, AT2G14870, AT2G23450, AT2G16955, AT3G51930, RL6, AT5G63150, MGT6, AT3G15860, AT5G42510, AT5G19485, AT3G45220, AT3G09975, AT5G18940, AT2G04220, OXP1, AT1G16210, CRR28, AT3G58250, AT4G14815, AT2G32880,
AT2G12400, AT5G43660, AT1G32530, CPL3, AT4G22753, AT1G11360, AT2G02026, SYP122, AT5G25020, NF-YB2, EGY1, MYC3, AT4G26790, AT1G28280, PAP24, AT5G08600, AT2G39430, AT2G26050, AT1G77620, AT5G47300, AT5G03705, AT5G54062, GSTL3, AT3G44190, AT1G26490,
AT1G10490, AT3G23370, AT5G11600, ZPR1, AT1G13780, AT1G15740, AT5G52670, AT3G13880, NPU, AT4G10010, SDG35, AT4G01910, STH, AT1G23450, AT5G07570, AT2G20470, CRLK1, AT5G01130, AT2G20250, AT2G19650, AT2G24460, ATOBGM, AT5G05985, ARFA1F, NYE1,
AT5G37040, AT2G43440, AT5G19270, AT1G61960, AT2G43260, AT5G22050, AT1G14260, AT2G18310, AT3G62400, AT3G24600, ERF104, RTFL22, AT1G21722, AT5G41580, AT3G15604, RECQSIM, AT2G30150, AT5G42670, AT1G61780, AT2G43138, AT5G52660, PP2A-2, MIND, SERPIN1, AT1G34360,
AT2G23020, AT1G06790, AT1G57610, AT5G05360, SCL30, AT3G45080, RR21, GLE1, AT5G62865, RBP47C', DAN1, AT3G43590, AT4G11040, CALS5, AT4G25635, LRB1, FXG1, SDG29, AT3G60490, AT4G05136, AT2G46600, PSF2, AT3G05165, AT1G65070, OFP15,
AT3G09405, AT1G74460, AT5G40190, EMB2024, AT1G11060, AT2G33190, AT5G57750, AT2G43110, XBAT34, AT1G16000, AT4G16765, UGD2, DFD, AT1G64610, AT3G05400, AT1G55040, ILL1, AT2G06090, AT4G01930, AT1G13350, ELC, AT1G11110, AT5G59130, AT3G28660, BUBR1,
HPR3, AT3G44170, AT2G25780, AT5G38610, AT2G14460, scpl39, AT1G28500, CYN, AT1G29790, GRF4, MTHFR1, AT1G57613, ACS5, AT4G10603, EXPA10, AT1G19660, OMT1, IGPD, IQD30, SRF3, AGO1, VPS35A, PAP23, AT5G17850, CIPK18,
ETC1, AT3G03930, AT2G32430, AT2G31018, KCS18, AT4G23840, CHX9, GALS1, AT2G45315, BAT5, SAHH2, AT3G43750, AT1G03935, AT3G44590, AT5G11820, LSH2, AT4G23580, MBP1, AT1G48460, CYCD1;1, AT1G28281, SPL12, GRX4, AAK6, AT1G70640,
AT3G24230, AT5G54130, AT3G03370, AT1G52630, TUB8, CRK32, GAMMA-ADAPTIN 1, AT3G44850, BGAL11, AT3G45670, AT5G17847, AT3G53890, CYP81K2, GPT1, AT4G28020, AT1G48450, AT3G19440, AT1G45231, AT4G10507, AT5G19930, AT1G69800, AT2G45780, AT5G56020, AT5G51570, AT5G10150,
ARL1, AT5G44820, AT2G39650, AT4G22940, AT5G51740, CBL3, AT1G16489, TET14, AT1G03510, AT4G37210, AT1G29960, RPL21C, NUC-L1, AT1G12310, AT3G10015, AT5G03420, AT5G45760, AT3G13674, AT4G20080, AT5G03660, AT5G54560, AT5G06570, AT5G46310, BBX27, AT5G25080,
AT1G03515, AT1G01710, WEB1, AT4G33870, AT5G05598, PERK7, ATOZI1, RAC3, CCB4, AT3G44450, AT5G59610, AT1G19140, LYM3, AT1G42480, AOS, AT3G54910, BPC6, AT1G03180, AT1G19190, AT5G60805, DCI1, GMI1, AT3G60780, AT1G24560, AT2G28870,
AT1G25375, AT3G41761, AT2G28755, AT1G27660, AT3G62710, E2F3, SULTR3;1, MYB70, AT2G01250, INT3, CRK3, TRM24, TUA5, CPK31, PLDBETA2, GLX2-1, ATL43, CDC20.5, AT3G51230, AT3G53360, AT2G03821, HSK, AT3G52980, MYB3, AT1G22700,
S1P, AT2G40230, PTAC14, AT4G38350, AT3G26050, AT3G28216, AT3G23360, YCF37, AT3G60270, MYB73, CCoAOMT1, AT1G54215, TWD1, AT3G18190, ABCG30, RABC2A, AT1G22885, AT3G60260, AT2G02061, AT3G12410, AT2G17030, SHA, FRA1, COX10, AT1G75050,
AT3G54000, AT5G64600, AT4G29030, AT5G05300, AT5G12280, AT3G25880, AT4G37880, AT1G48230, PAP8, REP, AT2G27570, NEK5, AT3G13600, AT1G23670, AT3G62220, AT1G71110, ASF1B, LTPG1, AT1G27550, MSP2, AT3G62850, AT5G07571, GLIP2, IKU2, POLA2,
AT4G15270, AT5G57270, AT5G64541, NAC045, SCAMP4, PLDALPHA2, AT4G09810, PMT1, AT5G49540, AT1G79010, NIP4;1, AT5G18760, ENODL14, AT5G66710, AT3G03040, AT2G25270, AT2G20562, UBP19, AT3G52070, AT2G47320, AT5G23027, AGL89, VFB1, AT5G26060, DCP5-L,
NTL8, AT5G13890, AT2G45685, AT2G36980, ty2, PP2-A12, AT3G60150, AT4G27900, AT1G31730, PIPK10, AT4G23390, AT5G12950, AT3G10250, UF3GT, AT2G44530, AT3G13590, AT5G48110, AT4G22635, DEG9, MEE48, CAB3, AT1G74990, ORP1D, AT1G16480, AT5G15880,
PREP2, ARF1, AT5G43695, CPK27, AT3G11960, QUA3, TTL, AT5G63480, AT2G14760, TAC1, CRK34, AT1G65080, AT4G22830, RHD3, AT1G21930, AT1G30860, SEN1, CYP79C2, AT4G14020, CER9, MPK11, AT2G24830, AT5G47400, KAPP, AT1G77280,
SWEET1, PUB39, CYCD4;1, AT1G58060, IRE1-1, GRP20, AT2G38740, AT4G14805, APL, AT1G74630, AT5G35695, AT1G77250, MCM9, AT4G20250, SWEET11, AT5G53020, AT5G01365, CAM6, SNOR105, AT2G14860, RLP50, LYK5, YSL6, CYP72A8, AT1G52620,
AT2G36430, AT2G34190, SCAR4, AT3G02160, CLS, GL2, AT1G19690, AT1G78930, AT3G62000, AT4G05230, AT3G06870, AT5G42310, AT3G14431, ACLA-1, AT3G19690, AT2G22600, CHLI2, AT5G08390, UGD1, SOM, CPSF30, AT5G35690, KCS13, BGLU45, AT5G15940,
F3H, AT5G46595, AT1G73602, LPA3, MEF9, AT5G08075, TPD1, SKP1, FKBP53, AT1G45332, AT4G14810, AT1G16220, AT3G09100, AT2G44250, WIT1, AT1G73160, AT1G20816, AT1G49180, IQD3, AT5G24460, AT5G59760, RLM1, REV3, AT4G19865, CHX4,
WOX13, AT5G35930, AAC1, HA3, UREF, FtsHi1, AT4G02800, AT3G51660, AT2G19000, AT5G58900, AT5G63100, IP5PII, AT5G15430, PMM, AT1G13830, UGE3, PHYLLO, AT1G04330, AT4G05460, AT5G26700, AT3G24068, AT3G51370, AT1G62190, CBL2, AT3G27540,
AT3G02860, AT4G19250, MAPKKK14, PMT2, NOXY2, AT2G42030, AT2G15260, AT2G01023, ROPGEF6, AT1G73470, AT1G70810, AT1G35510, CYP96A12, AT1G08110, OPT8, AT1G78310, AT5G37280, AT2G16960, AT1G12320, PRS3, AT2G36500, PGR5, SHM1, NF-YC4, AT5G15870,
AT3G26950, MIR413, AT5G54880, CDT1B, AT2G32885, LIP1, PUM16, AT1G12650, AT2G20720, AT4G23820, FBP7, AT5G42655, AT5G04320, RALFL4, ADT6, AT4G11870, AT5G39230, AT3G50350, AT1G28815, XXT5, AT3G18510, AT1G52450, AT5G27470, XTH18, AT1G16100,
AT2G41670, ORG4, AT1G74240, AT3G22510, SIP4, AT5G23900, AT2G33255, AKR4C8, AT1G61080, AT3G18760, AT4G39810, Toc90, ERA1, DOT3, AT5G60350, AT3G57970, ATL6, GSO1, AT5G14720, CIPK26, HA4, AT5G57747, EDL2, NRPB7, AT1G19310,
AT1G11160, SDG38, AT2G43530, AT2G37070, MIR867, AT3G28220, IMD3, AT1G76010, AT1G66460, AT5G26070, MIR157c, AT2G37130, AT3G09580, AT4G23950, AT2G14846, AT5G45360, AT1G64650, AT1G66940, AT4G38932, AT2G14520, AT5G07980, AR192, AT1G74370, MAPKKK5, AT4G14200,
XCT, AT4G27020, ABCI13, AT4G29033, GGPS1, AT3G07340, MSRB9, AT5G15070, AT4G19420, PEX14, CYP38, SYP132, BR6OX2, TET17, XT1, AT1G22651, TRX1, AT3G60340, AT2G45870, VGDH2, AT4G30662, AT3G24000, AT1G03070, RPF1, FADA,
RPA, AT1G60070, MSH7, AT5G53100, PyrD, AT4G11940, AT3G44700, THI2.1, ADH1, AT2G19680, AT3G04300, AT4G01935, AT2G05910, KCS15, HKL1, AT5G11650, AT5G45560, AT3G05193, AT5G56410, PEPR1, AT1G04425, AT1G70990, LTP6, AT3G21300, RSL4,
IAA19, MIOX5, AT2G18840, CPK2, AT2G35130, AT1G04490, AT2G36485, AT5G56370, AT3G48980, AT5G05800, AT1G71420, AGL31, AT1G48740, AT5G57700, EXO70H3, AT5G66940, PRT1, AT5G19940, AT1G15730, AT2G10970, AT1G13840, AT2G40650, AT3G28540, PROPEP3, TBL6,
AT2G11522, AT1G71430, AT5G51180, AT5G59600, AT2G01010, AT1G30590, TMT1, AT1G30780, AT1G04171, HMGB1, ORP1A, EXP3, AT4G19970, AT5G61610, AT4G08670, CHI, SPL11, AT3G12860, AT3G52030, APRR4, AT5G47290, AT2G35208, SKOR, LOJ, ORC4,
AT4G01915, CYP77A9, AT3G28310, KT2/3, AT4G15840, AT3G52060, AT3G05610, AT3G61170, BASL, LPA66, AT1G58245, AT5G05200, AT5G04690, MEE21, AT3G09590, KDTA, AT5G48420, RPS15AD, AT1G05330, AT1G07190, AT3G23750, AT1G34575, AT1G68110, ATG8B, AT5G16360,
AT3G56510, AT1G70209, MYB110, AT5G16090, RCE1, AT2G03000, HCF164, AT1G04680, IPT9, AT1G08170, PH1, AT5G66370, BFN1, AT5G39910, AT5G26100, PG2, AT3G12540, AT3G62840, YLMG1-2, AT2G08986, AT3G24840, AT1G04560, PAP28, AT2G41480, AT5G66790,
AT4G28000, AT5G28500, GPAT7, FIP2, AT2G38480, GAUT14, PYR4, PCAP1, AT5G56075, AT1G73770, AT2G35290, TTG2, AT1G13910, MAP1B, emb2458, WRKY36, CYP5
